# histone H3K9 trimethyltransferase activity

Organism: Xenopus tropicalis
Source: Gene Ontology annotations
Aspect: molecular function
Evidence codes: IEA electronic annotation

Catalysis of the reaction: L-lysyl9-[histone H3] + 3 S-adenosyl-L-methionine = 3 H+ + N6,N6,N6-trimethyl-L-lysyl9-[histone H3] + 3 S-adenosyl-L-homocysteine. This reaction is the successive addition of three methyl groups to the unmethylated lysine residue at position 9 of histone H3, producing histone H3K9me3.

Genes annotated directly (1):
- suv39h2 (suppressor of variegation 3-9 homolog 2): enables, IEA

Identifier: GO:0140949
Synonyms: histone H3K9 mono/di/trimethylase activity; histone H3K9 trimethylase activity; histone lysine N-trimethyltransferase activity (H3-K9 specific)
Parent terms: is a histone H3K9 methyltransferase activity
